# primary pulmonary hypertension

Organism: Caenorhabditis elegans
Source: Alliance of Genome Resources disease annotations
Evidence codes: IEA electronic annotation

A chronic pulmonary heart disease characterized by an increase of blood pressure in the pulmonary artery, pulmonary vein, or pulmonary capillaries, among others, has symptoms shortness of breath, dizziness, fainting, leg swelling.

Associated genes (14):
- ador-1 (G-protein coupled receptors family 1 profile domain-containing protein): implicated via orthology, IEA based on Adora2a (Mmu)
- catp-5 (Cation-transporting ATPase;Cation-transporting ATPase catp-5): implicated via orthology, IEA based on ATP13A3 (Hsa)
- catp-6 (Cation-transporting ATPase 13A3;Cation-transporting P-type ATPase N-terminal domain-containing protein;putative cation-transporting ATPase catp-6): implicated via orthology, IEA based on ATP13A3 (Hsa)
- catp-7 (Cation-transporting ATPase): implicated via orthology, IEA based on ATP13A3 (Hsa)
- cav-1 (Caveolin;Caveolin-1): implicated via orthology, IEA based on CAV1 (Hsa)
- cav-2 (Caveolin-2): implicated via orthology, IEA based on CAV1 (Hsa)
- egl-15 (Myoblast growth factor receptor egl-15;receptor protein-tyrosine kinase): marker via orthology, IEA based on FGFR2 (Hsa)
- fzo-1 (Transmembrane GTPase fzo-1): marker via orthology, IEA based on MFN1 (Hsa), MFN2 (Hsa)
- mfb-1 (F-box domain-containing protein): marker via orthology, IEA based on FBXO32 (Hsa)
- mod-5 (Transporter): implicated via orthology, IEA based on SLC6A4 (Hsa)
- sma-2 (Dwarfin sma-2;MH2 domain-containing protein): implicated via orthology, IEA based on SMAD9 (Hsa), Smad9 (Mmu)
- sup-9 (Two pore potassium channel protein sup-9): implicated via orthology, IEA based on KCNK3 (Hsa)
- twk-20 (Two pore potassium channel protein sup-9): implicated via orthology, IEA based on KCNK3 (Hsa)
- unc-68 (Ryanodine receptor): implicated via orthology, IEA based on RYR1 (Hsa)

Identifier: DOID:14557
Synonyms: familial primary pulmonary hypertension; heritable pulmonary arterial hypertension; idiopathic and/or familial pulmonary arterial hypertension; idiopathic pulmonary arterial hypertension; idiopathic pulmonary hypertension; idiopathic pulmonary hypertensions
Parent terms: is a digenic disease; is a chronic pulmonary heart disease; is a pulmonary hypertension
